# GOBP_ADENYLATE_CYCLASE_ACTIVATING_SEROTONIN_RECEPTOR_SIGNALING_PATHWAY

Organism: Mus musculus
Source: MSigDB 2026.2.Mm, GO biological process

adenylate cyclase-activating serotonin receptor signaling pathway

Members (5):
- Adcy6 (adenylate cyclase 6)
- Gnas (GNAS complex locus)
- Htr4 (5 hydroxytryptamine (serotonin) receptor 4)
- Htr6 (5-hydroxytryptamine (serotonin) receptor 6)
- Htr7 (5-hydroxytryptamine (serotonin) receptor 7)

Exact source: GO:0007192
